Relations of Homo sapiens ATP6V0E1 in MSigDB transcription factor motif sets, through Pathway Commons

ATP6V0E1 has its expression controlled by CREB1; GABPA; GABPB2; SP1.